# Lymphocyte, Eye

Organism: Mus musculus
Source: CellMarker 2.0
Tissue: Eye
Condition: normal

Marker genes (6):
- Cxcl13 (C-X-C motif chemokine ligand 13): experiment (PMID 34912329)
- Serpinb9 (serine (or cysteine) peptidase inhibitor, clade B, member 9): experiment (PMID 34912329)
- Tap1 (transporter 1, ATP-binding cassette, sub-family B (MDR/TAP)): experiment (PMID 34912329)
- Cds1 (CDP-diacylglycerol synthase 1): experiment (PMID 34912329)
- Tmsb10 (thymosin beta 10): experiment (PMID 34912329)
- C1qa (complement component 1, q subcomponent, alpha polypeptide): experiment (PMID 34912329)

Cell Ontology: CL:0000542
Papers: Transcriptomic and Single-Cell Analysis Reveals Regulatory Networks and Cellular Heterogeneity in Mouse Primary Sj gren's Syndrome Salivary Glands. Frontiers in immunology 2021 (PMID 34912329)
